RNA-binding protein and cell line: FXR2 HepG2
Species: Homo sapiens
Database: ENCODE eCLIP, as collected in the RBP Gene Set Collection v1.0
Content: genes whose RNA carries reproducible eCLIP peaks of the protein in the named cell line

Bound RNAs (670):
AAMP, AATF, ABCA1, ABCC2, ABCF1, ACACA, ACBD3, ACIN1, ACLY, ACTN1, ADAR, ADNP, AFDN, AFF1, AFF4, AFG3L2, AHCTF1, AHNAK, AIMP1, AKAP1, AKAP12, AKAP13, AKAP17A, AKAP9, ALMS1,
ANAPC1, ANKHD1, ANKHD1-EIF4EBP3, ANKRD11, ANKRD17, ANP32B, AP3B1, AP3D1, APLP2, APP, ARAP1, ARFGEF2, ARHGAP18, ARHGAP35, ARHGAP5, ARHGEF10L, ARHGEF12, ARID1A, ARID1B, ARID4B, ARL6IP4, ASCC3, ASMER1, ASPH, ASXL1,
ATAD2, ATM, ATP11A, ATRX, B4GALNT4, BAZ1A, BAZ1B, BAZ2A, BAZ2B, BCOR, BDP1, BIRC6, BLTP1, BLTP2, BMPR2, BMS1, BOD1L1, BPTF, BRD2, BRD3, BRD4, BRD7, BRPF3, BRWD1, BTAF1,
CABIN1, CALD1, CALM2, CALR, CAND1, CANX, CAPRIN1, CASC3, CAST, CCAR1, CCDC47, CCDC88A, CDC37, CDC42BPB, CDC5L, CDK12, CDK5RAP2, CDR2, CENPB, CENPF, CEP250, CEP350, CEP95, CFDP1, CFI,
CHD1, CHD1L, CHD2, CHD4, CHD6, CHD7, CHD8, CHD9, CHDH, CHFR, CIC, CKAP5, CLIP1, CLTC, CLU, CLUH, CNOT1, CNOT12, COL27A1, COPA, COPB1, COPS2, CPS1, CPSF2, CREBBP,
CRNKL1, CSDE1, CSNK1G2, CTNNA1, CTNNBL1, CTNND1, CUL1, CUL3, CUL7, DBN1, DCAF8, DCTN1, DDB1, DDRGK1, DDX18, DDX21, DDX23, DDX24, DDX3X, DDX5, DDX54, DEK, DENND5A, DHX16, DHX36,
DHX38, DIAPH1, DICER1, DIDO1, DIP2B, DKC1, DLC1, DLG5, DNMT1, DOCK1, DOCK5, DOCK7, DOT1L, DROSHA, DSP, DST, DVL2, DYNC1H1, ECPAS, EEA1, EFTUD2, EHBP1, EHMT2, EIF2AK4, EIF2S2,
EIF3A, EIF3B, EIF3C, EIF4G1, EIF4G2, EIF4G3, EIF5B, ENC1, ENO2, EP300, EP400, EPB41, EPB41L2, EPPK1, EPRS1, ERBB3, ERC1, ERICH1, ERLEC1, EWSR1, EXOC4, FAT1, FGA, FGB, FLII,
FLNA, FLNB, FMNL2, FNBP4, FNDC3B, G3BP1, GCN1, GGA2, GGNBP2, GIGYF2, GLDC, GNL3, GOLGA3, GOLGA4, GOLGA5, GOLGB1, GOLIM4, GON4L, GPAM, GPATCH8, GREB1, GSPT1, GTF2F1, GTF2I, GTF3C1,
H1-4, HADHA, HCFC1, HDAC1, HDAC6, HDGF, HDLBP, HECTD1, HECTD4, HERC2, HEXIM1, HIF1A, HMGB2, HNRNPA2B1, HNRNPA3, HNRNPC, HNRNPM, HNRNPU, HNRNPUL2, HNRNPUL2-BSCL2, HOOK1, HOOK3, HP1BP3, HSP90AA1, HSP90AB1,
HSP90AB2P, HSP90B1, HSPA4, HSPA5, HSPA8, HSPA9, HSPD1, HTT, HUWE1, HYOU1, IARS1, IARS2, ICE1, IFT54, IGF1R, IGF2R, IK, IL4R, ILRUN, IMMT, IPO5, IPO7, IQGAP1, IQGAP2, IRS1,
ITPR2, ITPR3, ITPRID2, ITSN2, IWS1, JMJD1C, JUND, KANK1, KAT6A, KAT6B, KDM2A, KDM3B, KDM5A, KDM5B, KDM7A, KIAA1671, KIDINS220, KIF13A, KIF13B, KIF1B, KIF1C, KIF21A, KIF5B, KMT2A, KMT2B,
KMT2C, KMT2D, KMT2E, KNTC1, KPNA6, KPNB1, KRT8, KTN1, LAMA5, LAMB1, LAMC1, LARP1, LENG8, LMO7, LMTK2, LONP1, LPIN2, LRBA, LRPPRC, LRRC59, LUC7L3, MACF1, MAP1B, MAP3K4, MAP4,
MAP4K3, MAP4K4, MATR3, MCM3, MCM3AP, MDN1, MED13L, METAP2, MGA, MGAT4A, MIA2, MIB1, MIER1, MINK1, MIR21, MIR6776, MKI67, MLLT6, MPHOSPH10, MPRIP, MRPS5, MSH6, MSL1, MTDH, MTHFD1,
MTOR, MTUS1, MYBBP1A, MYCBP2, MYH10, MYH9, MYLK, MYO10, MYO18A, MYO5C, N4BP2, NAP1L1, NAP1L4, NARS1, NBAS, NCAPG2, NCKAP1, NCOA3, NCOA6, NCOR1, NCOR2, NEDD9, NF1, NFAT5, NFE2L1,
NFX1, NHSL1, NIN, NINL, NIPBL, NMT1, NOL8, NOLC1, NONO, NOP56, NOP58, NPIPA1, NRBP1, NRDC, NRIP1, NSD2, NUCKS1, NUCLEOLIN, NUDC, NUMA1, NUP153, OGA, OPA1, ORC2, OS9,
PACSIN2, PARP1, PATJ, PCM1, PCNX1, PCNX3, PDCD11, PDE3B, PDIA6, PDS5A, PDS5B, PDXDC1, PDZD8, PEG3, PELP1, PHF14, PHF20, PHF3, PHIP, PHLPP1, PHRF1, PIEZO2, PIKFYVE, PKD1P3, PLCB1,
PLEC, PNN, POLR1A, POLR2A, POLR3D, PPIG, PPM1G, PPP1R9A, PPP4R3A, PPP6R1, PPRC1, PRKDC, PROX1, PRP4K, PRPF40A, PRPF6, PRPF8, PRR12, PRR14L, PRRC2A, PRRC2B, PRRC2C, PSMA7, PSMD2, PSME1,
PSME4, PTMA, PTMS, PTPN11, PTPRA, PTPRK, PTTG1IP, QARS1, RAB11FIP3, RAB3GAP1, RABEP1, RABL6, RAD21, RALBP1, RALGAPA2, RANBP2, RAPGEF1, RAPGEF6, RBBP6, RBL2, RBM19, RBM25, RBM27, RBM39, RER1,
RERE, RFC1, RIF1, RNF213, ROBO1, ROCK1, ROCK2, RPL31, RPL5, RPS24, RPS6KA3, RRBP1, RREB1, RSBN1L, RSL1D1, SAFB, SAMD1, SBNO1, SCAF1, SCAF11, SCRIB, SEC16A, SECISBP2, SENP6, SEPTIN9,
SERBP1, SET, SETBP1-DT, SETD1A, SETD2, SETX, SF1, SF3B1, SF3B2, SF3B3, SFPQ, SH3PXD2A, SIN3A, SIPA1L1, SLC38A10, SLF2, SLTM, SMARCA1, SMARCA2, SMARCA4, SMARCA5, SMARCC1, SMARCC2, SMC1A, SMC3,
SMCHD1, SMG1, SMG6, SND1, SNRNP200, SNX25, SON, SOS1, SPAG9, SPATS2L, SPECC1L, SPECC1L-ADORA2A, SPEN, SPTAN1, SPTBN1, SRCAP, SREK1, SRRM2, SRSF11, SSB, SSR1, SSRP1, ST13, STAG2, STMN1,
SUPT16H, SUPT6H, SVIL, SYNE2, TACC1, TACC2, TAF1, TAOK2, TASOR, TASOR2, TAX1BP1, TBC1D10B, TBC1D14, TBC1D4, TBCA, TCERG1, TCF20, TCP1, TEX2, TFPI, TGFBRAP1, THOC2, THRAP3, TIMELESS, TJP1,
TJP2, TLK1, TLN1, TLN2, TMED5, TMEM259, TNKS, TNRC18, TNRC6A, TNRC6B, TNS3, TOP1, TOP2A, TOP2B, TPM3, TPM4, TPR, TRIM24, TRIM25, TRIM44, TRIO, TRIP11, TRIP12, TRRAP, TTC28,
TTC3, TULP4, TUT4, U2SURP, UBAP2L, UBE2O, UBE3A, UBN1, UBR4, UBR5, UBTF, UBXN4, UPF2, URB1, USP1, USP10, USP24, USP32, USP34, USP36, USP37, USP47, USP7, USP8, USP9X,
UTP20, UTRN, VARS1, VIRMA, VMP1, VPS13A, VPS13B, VPS13C, VPS13D, WAPL, WDFY3, WDR33, WDR43, WNK1, WNK2, WWC2, WWP1, XBP1, XPO1, XRCC5, XRCC6, YLPM1, YTHDC1, YY1, ZBED6,
ZC3H11A, ZC3H13, ZC3H18, ZC3H4, ZFC3H1, ZFHX3, ZFP91, ZFP91-CNTF, ZFR, ZFYVE26, ZIM2, ZKSCAN1, ZMYM4, ZNF106, ZNF318, ZNF512B, ZNF518A, ZNF605, ZNF638, ZRANB1
